Organism: Mus musculus
Source: Mouse Genome Informatics, Mammalian Phenotype annotations of single-gene genotypes

Genes whose perturbation gives this phenotype (7):
- Pip4k2c (phosphatidylinositol-5-phosphate 4-kinase, type II, gamma): Pip4k2c<tm1b(KOMP)Wtsi>/Pip4k2c<tm1b(KOMP)Wtsi> PMID:27313209
- Fdxr (ferredoxin reductase): Fdxr<tm1Xch>/Fdxr<+> PMID:28747430
- Inha (inhibin alpha): Inha<tm1Bay>/Inha<tm1Bay> PMID:8090730
- Rc3h1 (RING CCCH (C3H) domains 1): Rc3h1<Gt(CC0753)Wtsi>/Rc3h1<Gt(CC0753)Wtsi> PMID:23451046; Rc3h1<san>/Rc3h1<san> PMID:23451046
- Slc19a3 (solute carrier family 19, member 3): Slc19a3<tm1Said>/Slc19a3<tm1Said> PMID:19879271
- Ifih1 (interferon induced with helicase C domain 1): Ifih1<Rgsc422>/Ifih1<+> PMID:24530055
- Ncoa5 (nuclear receptor coactivator 5): Ncoa5<tm1Hxia>/Ncoa5<+> PMID:24332041

Phenotype: chronic liver inflammation
persistent inflammatory response in the liver, often caused by persistent infection or during an autoimmune response
Identifier: MP:0031301
Synonyms: chronic hepatic inflammation; chronic hepatitis
Parent terms: is a liver inflammation; is a chronic inflammation
